# positive regulation of ubiquitin-dependent protein catabolic process

Organism: Xenopus tropicalis
Source: Gene Ontology annotations
Aspect: biological process
Evidence codes: IBA biological aspect of ancestor; IEA electronic annotation; IMP mutant phenotype

Any process that activates or increases the frequency, rate or extent of ubiquitin-dependent protein catabolic process.

Genes annotated directly (3):
- fbxw7 (F-box and WD repeat domain containing 7): acts upstream of or within, IEA
- ccdc22 (coiled-coil domain containing 22): involved in, IBA
- dtl (denticleless E3 ubiquitin protein ligase homolog): acts upstream of or within, IMP (happens during S phase; has input UniProtKB:Q9I9A7; happens during DNA damage response; has input UniProtKB:Q9I9A7) PMID:16949367

Further genes annotated to more specific terms (17):
fzr1, pabir2, rnf180, fbxo22, gsk3a, cdc20b, socs4, trib2, det1, csnk1e, trib1, clu, klhl40, gsk3b, axin2, LOC116406464, cdc20

Identifier: GO:2000060
Parent terms: is a positive regulation of protein catabolic process; is a regulation of ubiquitin-dependent protein catabolic process
Regulates: positively regulates ubiquitin-dependent protein catabolic process
Child terms with annotated genes: positive regulation of proteasomal ubiquitin-dependent protein catabolic process (17)
